# adrenergic neuron

Organism: Danio rerio
Source: Alliance of Genome Resources curated wild-type expression
Aspect: zebrafish anatomy

Genes expressed here (1):
- dbh (dopamine beta-hydroxylase (dopamine beta-monooxygenase)): (Hatching:Long-pec, RNA in situ) PMID:17941721

Identifier: ZFA:0009061
Synonyms: adrenergic neurons
Parent terms: is a neuron
